Organism: Homo sapiens
Source: Harmonizome dataset HPO Gene-Disease Associations
Set type: phenotype
Association: gene-phenotype associations by mapping disease genes to disease phenotypes
Measurement: association by data aggregation

Genes (1):
- IHH (Indian hedgehog signaling molecule)

Gene list: abnormality of the epiphysis of the 1st metacarpal
In contrast to the metacarpals 2-5, the first metacarpal is embryologically of phalangeal origin and as such equivalent to the proximal phalanges of the digits 2-5 (whereas the proximal phalanx of the thumb is equivalent to the middle phalanges of the other digits). The epiphysis of the first metacarpal is localized at the proximal end (as seen in the proximal phalanges of the other digits), whereas the epiphyses of the other metacarpal bones are located at the distal end. This term applies if the epiphysis of the 1st metacarpal is in any way abnormal, referring to age and gender depending norms, as seen on x-rays. (Human Phenotype Ontology, HP_0010014)
Link: http://compbio.charite.de/hpoweb/showterm?id=HP:0010014
